Organism: Homo sapiens
Source: Enrichr library PheWeb 2019
Set type: genes mapped to variants associated with a trait
Resource: http://pheweb.sph.umich.edu/

Genes (27):
TBX4, CFAP46, CDH19, SGCD, PROK2, PHACTR1, AC187652.1, BCCIP, AQP7, CDH9, PDE2A, WDR41, TOGARAM2, SLIT3, THBS2, AMOT, DHX32, CREB5, PCARE, RTN4R, GLI3, GATA3, FANK1, DLG2, SERPINA5,
LZTS1, RCL1

Gene list: Other specified cardiac dysrhythmias
